# KRN-633

Organism: Homo sapiens
Source: DSigDB
Evidence: PubChem bioassay activity

Targets (1):
- SLK (STE20 like kinase)
